Organism: Rattus norvegicus
Source: Rat Genome Database disease ontology annotations
Evidence codes: ISO sequence orthology

Genes annotated directly (1):
- Sv2a (synaptic vesicle glycoprotein 2a): ISO from OMIM; ISO from ClinVar PMID:25741868

Disease: developmental and epileptic encephalopathy 113
A developmental and epileptic encephalopathy that is characterized by severe early-onset recurrent epilepsy, which is worsened by treatment with levetiracetam and that has material basis in homozygous mutation in the SV2A gene on chromosome 1q21.
Identifier: DOID:0051085
Synonyms: DEE113
Parent terms: is a autosomal recessive disease; is a developmental and epileptic encephalopathy
